Organism: Rattus norvegicus
Source: miEAA, GO Annotations indirect mature

microRNAs (1):
- rno-miR-107-3p

microRNA set: response to tetrachloromethane (GO:1904772)
